GO term: chaperonin-containing T-complex
Species: Mus musculus
Database: Gene Ontology annotations
Description: A multisubunit ring-shaped complex that mediates protein folding in the cytosol without a cofactor.
Identifier: GO:0005832
Synonyms: CCT particle; TriC
Parent terms: is a protein folding chaperone complex; part of cytosol
Aspect: cellular component
Evidence codes: IBA biological aspect of ancestor; IDA direct assay; IEA electronic annotation; ISO sequence orthology

Genes annotated directly (9):
- Cct2 (chaperonin containing TCP1 subunit 2): part of, IDA PMID:7828721; IDA PMID:7953530; IEA; IBA; 1 more
- Cct3 (chaperonin containing TCP1 subunit 3): part of, IDA PMID:7798195; IDA PMID:7828721; IDA PMID:7953530; IBA; 2 more
- Cct4 (chaperonin containing TCP1 subunit 4): part of, IDA PMID:7828721; IDA PMID:7953530; IBA; IEA; 1 more
- Cct5 (chaperonin containing TCP1 subunit 5): part of, IDA PMID:7828721; IDA PMID:7953530; IBA; IEA; 1 more
- Cct6a (chaperonin containing TCP1 subunit 6A): part of, IDA PMID:7828721; IDA PMID:7953530; IDA PMID:9013858; IBA; 2 more
- Cct6b (chaperonin containing TCP1 subunit 6B): part of, IDA PMID:7828721; IDA PMID:9013858; IBA; IEA; 1 more
- Cct7 (chaperonin containing TCP1 subunit 7): part of, IDA PMID:7828721; IDA PMID:7953530; IBA; IEA; 1 more
- Cct8 (chaperonin containing TCP1 subunit 8): part of, IDA PMID:7828721; IDA PMID:7890169; IBA; IEA; 1 more
- Tcp1 (t-complex protein 1): part of, IDA PMID:7828721; IDA PMID:7953530; IBA; IEA; 1 more
